Set: lower limb muscle weakness
Species: Homo sapiens
Database: Harmonizome dataset HPO Gene-Disease Associations
Description: Weakness of the muscles of the legs. (Human Phenotype Ontology, HP_0007340)
Link: http://compbio.charite.de/hpoweb/showterm?id=HP:0007340
Set type: phenotype
Association: gene-phenotype associations by mapping disease genes to disease phenotypes
Measurement: association by data aggregation

Genes (32):
AP5Z1, ATL1, BSCL2, CAV1, CYP7B1, DCTN1, DDHD1, DDHD2, DYSF, ERLIN2, FBXO38, FHL1, GBA2, HSPB3, HSPD1, HYCC1, KIF1A, KIF5A, NF1, NIPA1, PLP1, PRNP, REEP1, RTN2, SPART,
SPAST, SPG11, SPG21, SPG7, WASHC5, ZFYVE26, ZFYVE27
